adipokinetic hormone binding (GO:0097004)
Mus musculus, miEAA, GO Annotations indirect mature

microRNAs (4):
mmu-miR-10b-5p, mmu-miR-874-3p, mmu-miR-1912-3p, mmu-miR-10a-5p
